# gene expression level variation reduced

Organism: Caenorhabditis elegans
Source: WormBase phenotype annotations

Animals exhibit reduced amounts of variation in gene expression level between individual animals, compared to control.

Genes whose perturbation gives this phenotype (1):
- daf-2 (Insulin-like receptor subunit beta;Protein kinase domain-containing protein;receptor protein-tyrosine kinase): (allele) WBPaper00050756

Identifier: WBPhenotype:0002576
Parent terms: is a gene expression level variation abnormal
